HS683
Homo sapiens, Harmonizome dataset CCLE Cell Line Gene CNV Profiles

Human brain glioma cell line. Hs 683 was isolated from explant cultures of a glioma taken from the left temporal lobe of a 76 year old male Caucasian. (BRENDA Tissue and Enzyme Source Ontology, BTO_0002139)

Set type: cell line
Association: gene-cell line associations by copy number variation of gene across cell lines
Measurement: copy number variation by microarray

High copy number (15):
- IFFO2 (intermediate filament family orphan 2)
- SSX6P (SSX family member 6, pseudogene)
- HYDIN (HYDIN axonemal central pair apparatus protein)
- SLC9A9 (solute carrier family 9 member A9)
- ETV1 (ETS variant transcription factor 1)
- SPACA5B (sperm acrosome associated 5B)
- SPACA5 (sperm acrosome associated 5)
- RHD (Rh blood group D antigen)
- EPHA3 (EPH receptor A3)
- MAGI2 (membrane associated guanylate kinase, WW and PDZ domain containing 2)
- GSTA2 (glutathione S-transferase alpha 2)
- TCAF1 (TRPM8 channel associated factor 1)
- LARGE1 (LARGE xylosyl- and glucuronyltransferase 1)
- GRIA2 (glutamate ionotropic receptor AMPA type subunit 2)
- HBS1L (HBS1 like translational GTPase)

Low copy number (33):
- SEC13 (SEC13 homolog, nuclear pore and COPII component)
- ARSH (arylsulfatase family member H)
- PRKX (protein kinase cAMP-dependent X-linked catalytic subunit)
- MXRA5 (matrix remodeling associated 5)
- LINC01546 (long independently transcribed non-coding RNA 1546)
- CACNA1B (calcium voltage-gated channel subunit alpha1 B)
- NUP205 (nucleoporin 205)
- LRRTM3 (leucine rich repeat transmembrane neuronal 3)
- ARSF (arylsulfatase F)
- SELP (selectin P)
- OTOGL (otogelin like)
- SORL1 (sortilin related receptor 1)
- ATG7 (autophagy related 7)
- CD47 (CD47 molecule)
- DOCK1 (dedicator of cytokinesis 1)
- HHLA2 (HHLA2 member of B7 family)
- NEB (nebulin)
- CIP2A (cellular inhibitor of PP2A)
- TMEM132B (transmembrane protein 132B)
- DZIP3 (DAZ interacting zinc finger protein 3)
- IFT57 (intraflagellar transport 57)
- MYH15 (myosin heavy chain 15)
- PIP5K1B (phosphatidylinositol-4-phosphate 5-kinase type 1 beta)
- ANO6 (anoctamin 6)
- TAF4 (TATA-box binding protein associated factor 4)
- TP53 (tumor protein p53)
- DNTTIP2 (deoxynucleotidyltransferase terminal interacting protein 2)
- IFNA7 (interferon alpha 7)
- IFNA10 (interferon alpha 10)
- PDCD1LG2 (programmed cell death 1 ligand 2)
- ZNF451 (zinc finger protein 451)
- KIAA1586 (KIAA1586)
- ZAN (zonadhesin)
